Phenotype: abnormal long-term object recognition memory
Species: Mus musculus
Database: Mouse Genome Informatics, Mammalian Phenotype annotations of single-gene genotypes
Description: anomaly in long-term memory for objects that is consolidated over hours and days after training
Identifier: MP:0002801
Synonyms: abnormal long term object recognition memory; long-term recognition memory abnormalities
Parent terms: is a abnormal object recognition memory; is a abnormal temporal memory
Child terms with annotated genes: impaired long-term object recognition memory (26); enhanced long-term object recognition memory (6)

Genes whose perturbation gives this phenotype (12):
- App (amyloid beta precursor protein): App<tm1Ini>/App<+> PMID:15147316
- Atp1a3 (ATPase, Na+/K+ transporting, alpha 3 polypeptide): Atp1a3<tm1Ute>/Atp1a3<+> PMID:25523819; Atp1a3<tm1Mika>/Atp1a3<+> PMID:30071271
- Bex3 (brain expressed X-linked 3): Bex3<em1Jjcar>/Bex3<em1Jjcar> PMID:33100228
- Brd7 (bromodomain containing 7): Brd7<tm1.2Ligy>/Brd7<tm1.2Ligy> PMID:25721744
- Ccdc88a (coiled coil domain containing 88A): Ccdc88a<tm1Mat>/Ccdc88a<+> PMID:25378165
- Egr1 (early growth response 1): Egr1<tm1Lch>/Egr1<tm1Lch> PMID:14622575
- Gnai1 (G protein subunit alpha i1): Gnai1<tm1Drs>/Gnai1<tm1Drs> PMID:14715142; Gnai1<tm1Drs>/Gnai1<+> PMID:14715142
- Il6 (interleukin 6): Il6<tm1Kopf>/Il6<tm1Kopf> PMID:19436757
- Kcnh3 (potassium voltage-gated channel, subfamily H (eag-related), member 3): Kcnh3<tm1Akmi>/Kcnh3<tm1Akmi> PMID:19923296; Kcnh3<tm1Akmi>/Kcnh3<+> PMID:19923296
- Shank3 (SH3 and multiple ankyrin repeat domains 3): Shank3<tm1Yhj>/Shank3<tm1Yhj> PMID:21558424
- Slc17a7 (solute carrier family 17 (sodium-dependent inorganic phosphate cotransporter), member 7): Slc17a7<tm1Bros>/Slc17a7<+> PMID:17241289
- Zbtb20 (zinc finger and BTB domain containing 20): Zbtb20<Tg(PDGFB-APPSwInd)20Lms>/0 PMID:17478722

Further genes annotated to more specific terms (29):
- Sorbs2 (sorbin and SH3 domain containing 2)
- Kansl1 (KAT8 regulatory NSL complex subunit 1)
- Jade2 (jade family PHD finger 2)
- Crebbp (CREB binding protein)
- Foxo6 (forkhead box O6)
- Auts2 (autism susceptibility candidate 2)
- Nos3 (nitric oxide synthase 3, endothelial cell)
- Nqo2 (N-ribosyldihydronicotinamide quinone reductase 2)
- Adnp (activity-dependent neuroprotective protein)
- Dipk1c (divergent protein kinase domain 1C)
- Camk2a (calcium/calmodulin-dependent protein kinase II alpha)
- Arc (activity regulated cytoskeletal-associated protein)
- Mapt (microtubule-associated protein tau)
- Pcdh9 (protocadherin 9)
- Kif17 (kinesin family member 17)
- Kl (klotho)
- Dcaf11 (DDB1 and CUL4 associated factor 11)
- Tafa2 (TAFA chemokine like family member 2)
- Slc6a8 (solute carrier family 6 (neurotransmitter transporter, creatine), member 8)
- Ncor1 (nuclear receptor co-repressor 1)
- Rgs14 (regulator of G-protein signaling 14)
- Mecp2 (methyl CpG binding protein 2)
- Ywhaz (tyrosine 3-monooxygenase/tryptophan 5-monooxygenase activation protein, zeta polypeptide)
- Npy2r (neuropeptide Y receptor Y2)
- Asns (asparagine synthetase)
- Itm2b (integral membrane protein 2B)
- Kif4 (kinesin family member 4)
- Cacnb3 (calcium channel, voltage-dependent, beta 3 subunit)
- Braf (B-Raf proto-oncogene, serine/threonine kinase)
